Organism: Homo sapiens
Source: ChEA3 tissue library, retina
Content: genes co-expressed with the factor in samples of this tissue

Co-expressed genes (300):
MINDY4, ARMH1, AK3P3, AC008810.1, AL135745.1, ENO4, RP11-815J4.6, ZBTB48, TRIM17, SDHAP3, HMGB1P35, KLF17P1, RPL6P7, RP11-43P8.2, CTC-455F18.3, CH17-264B6.4, AP4M1, FAM186B, RPS15AP6, NUTM2A, GUSBP3, CYP51A1P3, BEST4, MRPL22P1, SHOC1,
ZNF2, TMPRSS11CP, FAM86C2P, RP4-740C4.5, TIRAP, MPRIPP1, RP11-767L7.1, RP4-633I8.3, RP11-453E17.3, PNPT1P1, RP11-62E14.2, TAS2R3, GUSBP4, RPL7P7, TAS2R31, NUTM2B, RP11-342L8.2, RP11-576C12.1, AC140076.1, SPATA31H1, AC007790.4, AC004893.10, TSNARE1, AC121251.1, ZSCAN25,
MORN1, RP11-767L7.2, OTUD4P1, ZKSCAN4, TAS2R19, PMS2P1, RP11-611L7.2, ASPRV1, MMP17, GAPDHP42, STKLD1, OSBPL9P4, TRIM60P18, PRSS48, AC006994.1, NUTM2D, OXER1, AP004289.2, RP11-631M6.3, ZNF425, RP11-731D1.1, BTF3P12, RP3-415N12.1, WDR91, CCR9,
RP11-477E3.2, GNRHR, DIS3L2, SNRPGP18, C8orf82, RP11-820K3.2, ZNF16, SLC23A1, AF111168.1, RP3-472M2.2, RP11-188C12.2, RP5-916O11.3, RP11-160A9.3, RP1-283E3.4, SUMO2P16, ILF2P1, RP11-2J18.1, HTR2B, RP11-83A24.1, KRT17P8, RP11-393I2.2, AP004289.1, CFAP100, AC079807.3, AC012358.4,
FAM90A1, INTS9, TAS2R20, TAS2R46, ADAM1B, RP5-1115A15.2, TAS2R50, RP11-974F13.5, FCF1P7, KRR1P1, SMPD2, HMGB1P41, FABP7P1, KCNRG, PIGFP2, TIGD6, RP11-351O1.4, RP11-380G5.3, RPL12P31, KRT18P63, AC004813.1, CTD-2381F24.1, KNOP1P2, ANGPTL3, SPATA24,
RP11-677M14.6, RPL17P19, RPL18P10, PSAPL1, TAS2R12P, RP11-104G3.2, AC073052.1, RPL21P32, NUTM2G, RFESD, PPP1R8P1, SEPTIN7P6, ALKBH4, RP11-174F8.1, AC069063.2, TAS2R13, RP11-673D15.7, MUTYH, ALG6, TAS2R15P, CTC-563A5.4, RP11-20P5.2, RP11-723O4.6, PARS2, PAOX,
RP11-312B8.2, GS1-165B14.2, RP11-621K7.1, AP004290.1, RP11-631M21.7, GPR171, NFYC, TAS2R18P, BTF3L4P2, RP11-677N16.1, RP11-673D15.8, MRPS21P3, AC074367.1, RP11-235P11.1, RP11-114M5.1, IQCC, RP11-311B14.1, RP11-337A23.5, RP11-317B17.4, OGFOD1P1, RP4-728D4.3, PTPN2P2, EEF1B2P7, CTD-2179L22.1, GARIN6,
RP11-488L18.3, PECR, RP4-591B8.2, AC019070.1, PHB1P13, SLC2A3P2, POM121L6P, CBX5P1, RP11-467H10.1, RP11-420K10.1, CTAGE14P, ACMSD, TNPO1P1, AC073410.1, RBBP4P2, TMEM234, RP11-173G21.1, COQ4, GJA1P1, RP11-573M3.3, MYL6P4, ANAPC10, RP11-320L11.2, RP11-30B1.1, MMP21,
GPAT2, AC007000.10, RP11-102M11.1, SLC35E2A, MORF4L1P4, RP11-484D2.3, AC130709.1, RP11-486G15.1, MAP6D1, BTG1P1, HSPE1P13, RP11-27I1.4, ATP5PBP1, AC068134.10, LRRC70, HGFAC, TAS2R10, TAS2R63P, AC005042.2, CTD-2339M3.1, RP11-87N24.1, SIRT4, RP3-509L4.3, RPSAP41, ACTG1P1,
TMEM216, PHB1P4, RP11-453E17.4, RP11-201O14.1, FIGNL2, MRPL50P4, RP11-211A18.2, ASS1P2, RP11-10G15.4, PGAM1P9, HSPA8P4, RP11-144C15.1, SBF1P1, ZNF783, RP11-688H10.1, AC097721.1, PTP4A1P6, C1GALT1P1, RP11-232D9.4, RAMACL, RP5-1147A1.2, AC073109.2, AC006042.8, SUMO4, ATP1B1P1,
RP11-144O23.8, AC159540.14, PRDX2P3, C11orf65, TUT1, RP11-46A10.6, ADAMTS13, RBM22P4, DUTP7, CLDN20, RP11-183E9.2, C1orf56, CCDC74B, ZNF786, PHB1P6, RP11-15K19.2, SUGT1P2, PRELID1P3, RP5-837I24.1, RP4-814D15.1, RP11-474L11.5, RP11-598O12.1, PTCHD3P2, RP11-340I6.6, SEC14L1P1,
APOM, RP11-548H18.2, SRP72P2, TATDN1P1, CTC-498M16.3, SPDYA, RP11-477L16.2, AF131215.1, BOLA2P3, RP11-216N14.7, RP11-144C15.2, RP4-730K3.3, PCDHGB9P, RPS3AP42, RP11-100G15.12, TSPYL6, RP11-46A10.8, DNAJC19P5, RP11-65E10.1, RP11-320P11.1, DDX18P5, RAD17P2, RP11-119F7.3, CNTNAP3P1, SAMM50P1

Transcription factor: ZNF517 (zinc finger protein 517)
